3-hydroxyphenyl propanoate transport
Escherichia coli K-12, Gene Ontology annotations

The directed movement of 3-hydroxyphenyl propanoate into, out of or within a cell, or between cells, by means of some agent such as a transporter or pore.

Identifier: GO:0015731
Synonyms: 3-hydroxyphenyl propionate transport
Parent terms: is a organic hydroxy compound transport
Aspect: biological process
Evidence codes: IEA electronic annotation

Genes annotated directly (1):
- mhpT (3-hydroxyphenylpropionate/3-hydroxycinnamate:H(+) symporter): involved in, IEA
